neurogenic phenotype
Drosophila melanogaster, FlyBase phenotype annotations (phenotypic class, or the anatomical structure affected)

A phenotype that is an expansion of the developing embryonic nervous system at the expense of developing ventral epidermis.

Identifier: FBcv:0000325
Parent terms: is a phenotype
Aspect: phenotypic class

Genes whose perturbation gives this phenotype (13):
- amrt (amaretto): amrt<Δ> (embryonic stage, maternal effect) PMID:34905536
- amx (almondex): amx<ΔCDS> (embryonic stage, maternal effect) PMID:31782145; amx<ΔCDS> (embryonic stage, maternal effect) PMID:34905536; amx<1> (embryonic stage 8, maternal effect) PMID:18331889
- aqz (aaquetzalli): aqz<CB03335> (embryonic stage, recessive) PMID:29942698; aqz<1> (recessive) PMID:29942698; aqz<KG08159> (recessive) PMID:29942698; 3 more
- bisc (biscotti): bisc<Δ> (embryonic stage, maternal effect) PMID:34905536
- Delta (delta): Delta<K2R-NEQN2A-HA> (embryonic stage) PMID:37974242; Delta<NEQN2A-HA> (embryonic stage) PMID:37974242; Delta<attP> (embryonic stage) PMID:37974242; 1 more
- Gmd (GDP-mannose 4,6-dehydratase): Gmd<H78> (heat sensitive) PMID:25378397
- Gmer (GDP-4-keto-6-deoxy-D-mannose 3,5-epimerase/4-reductase): Gmer<SH1931> (heat sensitive) PMID:25378397
- lqf (liquid facets): lqf<UIM1.EA.ΔUIM2.GFP> (embryonic stage) PMID:37974242
- mam (mastermind): mam<s9998> PMID:33993981
- N (Notch): N<unspecified> PMID:23861806; N<55e11> (embryonic stage 8, maternal effect) PMID:18331889; N<55e11> (embryonic stage) PMID:22190636; 1 more
- neur (neuralized): neur<GAL4-A101> (embryonic stage, recessive) PMID:18061562; neur<GAL4-A101> (embryonic stage, recessive) PMID:23045391
- O-fut1 (O-fucosyltransferase 1): Ofut1<R245AKI> (heat sensitive) PMID:25378397; Ofut1<4R6> (germline clone, maternal effect) PMID:18194540
- pcx (pecanex): pcx<3> (embryonic stage, maternal effect) PMID:22190636
